# malignant triton tumor

Organism: Homo sapiens
Source: Harmonizome dataset DISEASES Text-mining Gene-Disease Association Evidence Scores
Set type: disease
Association: gene-disease associations from automated text-mining of biomedical literature
Measurement: association by text-mining

Genes (16):
NF1 MB MYOG MYOD1 ANKRD11 B3GAT1 AGO2 MITF PMEL TP53 MLANA PTCH1 TYR PROS1 GFAP MDM2
